Organism: Xenopus laevis
Source: Gene Ontology annotations
Aspect: cellular component
Evidence codes: ISS sequence or structural similarity

Genes annotated directly (1):
- bap1.L (BRCA1 associated deubiquitinase 1 L homeolog): part of, ISS

GO term: PR-DUB complex
A multimeric protein complex that removes monoubiquitin from histone H2A. In Drosophila and mammals, the core of the complex is composed of Calypso/BAP1 and Asx/ASXL1, respectively.
Identifier: GO:0035517
Synonyms: Polycomb repressive deubiquitinase complex
Parent terms: is a PcG protein complex
